glycine N-methyltransferase deficiency
Homo sapiens, Alliance of Genome Resources disease annotations

A hypermethioninemia characterized by autosomal recessive inheritance of persistent isolated hypermethioninemia without cystathionine beta-synthase deficiency, tyrosinemia type I, or liver disease that has material basis in homozygous or compound heterozygous mutation in the GNMT gene on chromosome 6p21.

Identifier: DOID:0111037
Synonyms: GNMT deficiency; GNMT-related condition; hypermethioninemia due to glycine N-methyltransferase deficiency; hypermethioninemia due to GNMT deficiency
Parent terms: is a hypermethioninemia
Evidence codes: IAGP association of genotype and phenotype; IEA electronic annotation

Associated genes (1):
- GNMT (glycine N-methyltransferase): implicated via orthology, IEA based on Gnmt (Mmu) | implicated, IAGP
